Organism: Caenorhabditis elegans
Source: Gene Ontology annotations
Aspect: cellular component
Evidence codes: IBA biological aspect of ancestor; IDA direct assay; IEA electronic annotation

Genes annotated directly (8):
- sta-2 (Signal transducer and activator of transcription b): located in, IDA PMID:21575913
- chc-1 (putative clathrin heavy chain 1): located in, IDA PMID:21575913
- snf-12 (Sodium-dependent transporter snf-12): located in, IDA PMID:21575913
- rab-19 (Ras-related protein Rab-43): located in, IEA
- eea-1 (FYVE-type domain-containing protein): located in, IDA PMID:11927551
- lrp-1 (Low-density lipoprotein receptor-related protein): located in, IDA PMID:11927551
- mrp-4 (Multidrug resistance-associated protein 1): located in, IDA PMID:16943270
- apa-2 (AP-2 complex subunit alpha): located in, IDA PMID:19043554

Genes annotated directly: is active in, IBA (11):
amn-1 hum-8 rab-5 rabx-5 rfip-1 rhgf-2 rin-1 rme-1 rme-6 soap-1 spe-15

Further genes annotated to more specific terms (25):
snx-1, lgg-1, aps-2, bus-6, rab-14, ced-1, ina-1, dyn-1, ctns-1, ced-6, lst-4, lmp-1, sac-2, epn-1, ocrl-1, dpy-23, cpl-1, epg-5, unc-17, piki-1, snx-6, ccz-1, atg-18, rab-7, unc-41

GO term: endocytic vesicle
A membrane-bounded intracellular vesicle formed by invagination of the plasma membrane around an extracellular substance. Endocytic vesicles fuse with early endosomes to deliver the cargo for further sorting.
Identifier: GO:0030139
Synonyms: endocytotic transport vesicle; endocytotic vesicle
Parent terms: is a cytoplasmic vesicle
Child terms with annotated genes: endocytic vesicle membrane (17); clathrin-coated endocytic vesicle (8); phagocytic vesicle (22)
